# Microglial Cell Undefined Human

Organism: Homo sapiens
Source: Enrichr library CellMarker 2024
Set type: marker genes of a cell type
Resource: http://bio-bigdata.hrbmu.edu.cn/CellMarker/

Genes (9):
TMEM119 TREM2 P2RY12 CD68 C5AR1 CX3CR1 SPI1 PTPRC CD40
